# GO0051400 bh domain binding

Organism: Mus musculus
Source: miEAA, miRWalk GO mature

microRNAs (18):
- mmu-miR-125b-5p
- mmu-miR-15a-5p
- mmu-miR-16-5p
- mmu-miR-17-5p
- mmu-miR-181a-1-3p
- mmu-miR-181a-5p
- mmu-miR-195a-5p
- mmu-miR-210-3p
- mmu-miR-29b-3p
- mmu-miR-30e-5p
- mmu-miR-340-5p
- mmu-miR-34a-5p
- mmu-miR-34c-5p
- mmu-miR-425-5p
- mmu-miR-449a-5p
- mmu-miR-466h-5p
- mmu-miR-497a-5p
- mmu-miR-503-5p
